Organism: Homo sapiens
Source: miEAA, NPInter mature

microRNAs (4):
hsa-miR-412-3p hsa-miR-485-3p hsa-miR-665 hsa-miR-6884-5p

microRNA set: NONHSAG034164
